GOMF_RRNA_CYTOSINE_METHYLTRANSFERASE_ACTIVITY
Homo sapiens, MSigDB 2026.2.Hs, GO molecular function

rRNA (cytosine) methyltransferase activity

Exact source: GO:0016434

Members (7):
METTL15, METTL15P1, NOP2, NSUN2, NSUN4, NSUN5, NSUN6
